# ZNF446 (zinc finger protein 446)

Organism: Homo sapiens
Source: ChEA3 tissue library, other lower GI
Content: genes co-expressed with the factor in samples of this tissue

Co-expressed genes (300):
CHID1, TMEM219, NOSIP, GPANK1, FAU, ELOB, ARF5, DBP, DPM3, ZNHIT1, DGCR6L, RBM42, PDRG1, CCDC124, EIF3G, TIMM13, RPL18, CLPP, SSR4, GPS1, RNASEH2C, DNAJC4, NDUFB11, NDUFB9, NDUFS3,
RABAC1, TOMM7, RNASEK, PARK7, RHBDD3, BAD, NDUFB7, PNKD, NDUFS6, COX8A, NME3, NDUFA13, TECR, NDUFAF3, NTHL1, THAP7, MRPL55, CNPY3, NDUFA11, S100A13, ANAPC11, COX5B, MRPS12, RPP21, ERCC1,
LRWD1, UBXN1, FLYWCH2, IDH3G, NDUFB10, CREB3, CUTA, AP2S1, COPS9, MRPL57, POLR2I, UBA52, SCAND1, BTF3, MICOS13, COPS6, TXN2, DYNLL1, COX4I1, SELENOH, RPS5, C12orf57, FAM32A, YIPF3, PSMB7,
SPSB3, MRPL20, NDUFS7, CIAO2B, CSNK2B, MRPS21, RRP1, NDUFB8, APRT, REX1BD, TADA3, MRPS24, ALKBH7, UQCR11, UBL7, FIS1, PQBP1, SGTA, NDUFA2, PHPT1, RUVBL2, MVB12A, AURKAIP1, MRPL2, DNPH1,
NUDC, B3GAT3, DDRGK1, MRPL51, POLR2L, OTUB1, NELFE, ROMO1, COPE, ERGIC3, NBDY, MRPL54, SAP30BP, BBLN, NDUFB2, COX7C, FAAP20, SEZ6L2, PSMA7, RPS21, WBP1, RPL36, COX6C, NAA38, VPS28,
WDR83OS, UQCC3, MRPL52, HSD17B10, YJU2, ATP6V1F, ALG3, POLR2E, STOML2, SURF2, ARL2, TMEM175, NDUFA12, TMEM205, SELENOW, TRAPPC1, RPS15, DHRS12, XRCC1, PDAP1, FKBP2, HAX1, UBL5, RPS17, RNH1,
RPS28, RELA, MLST8, ZNF593, ZFPL1, KIF22, AC012314.1, AC012314.2, AC012314.3, AC012314.4, AC012314.5, AC012314.6, PSMC3, MRPL48, NEDD8, ATP5MF, FUZ, PFDN5, RNF181, SDR39U1, COMMD6, ADRM1, NDUFS8, SNRPD3, RABGGTA,
H2AJ, TMEM208, TSSC4, KDELR1, PET100, TMEM258, RPS13, RPS15A, SCO2, CLTA, THAP3, UQCR10, BLOC1S1, NDUFS5, TOMM6, KRTCAP2, PHYHD1, NHP2, NMRAL1, SF3B4, ABCB8, SNRPD1, NME2, MRPL24, WDR54,
NABP2, IFT43, USE1, RRP7A, MRPL53, COX6A1, SNRPD2, SSR2, RPS19BP1, GPX4, COMMD5, LIN37, DDX56, LSM7, TCF25, PPDPF, PSMB5, DRAP1, HSPB1, UQCRH, NKIRAS2, GSTP1, PSMB6, POLR2F, SGF29,
BCKDK, ZNF428, MCRS1, RBX1, EEF1D, PSME1, MRPL27, CIAO3, ZMAT5, NAGK, PMM1, TRMT112, MCRIP1, COX7A2, SNU13, RPL19, RHBDD2, PAM16, SF3A2, MAP1S, EIF3CL, CHLSN, SPAG7, COXFA4, STX10,
RPL29, CCS, RPS23, MRPL4, PTPA, CCDC51, GPAA1, TRAPPC3, MZT2B, SSU72, MED19, ABHD14A, UXT, EIF4EBP3, ISG15, TMA16, SNRPB, TIMM44, BEX3, COX6B1, SPCS1, PSMD9, MDK, NUDT16L1, ABCF1,
TMED1, ATOX1, DMAC1, MRPL40, TMEM223, TEX264, NDUFA3, BLVRB, SUPT4H1, GET3, TIMM8B, QTRT1, UQCRQ, DPM2, RPL36AL, PSMB1, GPR137, GABARAP, YIPF2, CCDC107, PRDX5, MRPL28, JOSD2, DDX49, POLR2J
